Disease: X-linked deafness 2
Species: Drosophila melanogaster
Database: Alliance of Genome Resources disease annotations
Description: An X-linked nonsyndromic deafness characterized by progressive conductive and sensorineural hearing loss and pathognomonic inner ear anomalies that has material basis in hemizygous or homozygous mutation in POU3F4 or upstream regulatory elements of this gene on chromosome Xq21.1.
Identifier: DOID:0111737
Synonyms: Deafness 3, conductive, with stapes fixation; Deafness, Conductive, with Stapes Fixation; DFN3; DFNX2; mixed deafness with perilymphatic gusher; Nance deafness
Parent terms: is a X-linked nonsyndromic deafness; is a Conductive Hearing Loss
Evidence codes: IEA electronic annotation

Associated genes (1):
- vvl (ventral veins lacking): implicated via orthology, IEA based on POU3F4 (Hsa)
